microRNA set: Enpp4
Species: Mus musculus
Database: miEAA, NPInter mature

microRNAs (10):
mmu-miR-130a-3p mmu-miR-130b-3p mmu-miR-183-3p mmu-miR-301a-3p mmu-miR-301b-3p mmu-miR-451a mmu-miR-6240 mmu-miR-721 mmu-miR-767 mmu-miR-873a-5p
